GO term: AV node cell-bundle of His cell adhesion involved in cell communication
Species: Rattus norvegicus
Database: Gene Ontology annotations
Description: The attachment of an AV node cell to an bundle of His cell via adhesion molecules that results in the cells being juxtaposed so that they can communicate.
Identifier: GO:0086072
Synonyms: atrioventricular node cell-bundle of His cell adhesion involved in cell communication
Parent terms: is a heterotypic cell-cell adhesion; is a cardiac muscle cell-cardiac muscle cell adhesion; part of AV node cell to bundle of His cell communication
Aspect: biological process
Evidence codes: ISO sequence orthology

Genes annotated directly (1):
- Cxadr (CXADR cell adhesion molecule): involved in, ISO
